FRRS1 (Homo sapiens): relations recorded in curated interaction databases

FRRS1 interacts with SAR1A (BioGRID) [PMID 35844135]; SAR1B (BioGRID) [PMID 35844135].